GOBP_NEGATIVE_REGULATION_OF_TRANSCRIPTION_BY_RNA_POLYMERASE_II
Mus musculus, MSigDB 2026.2.Mm, GO biological process

negative regulation of transcription by RNA polymerase II

Exact source: GO:0000122

Members (1011):
Kdm5a, Ing2, Hdgf, Sufu, Prdm1, Zfp354b, Zc3h12a, Sars1, Nrip2, Atxn1l, Zfp296, Cdk2, Fasl, Crym, Tbx6, Magee1, Zkscan17, Nrip1, Zfp182, Pax4, Ascl2, Ptpn2, Casp7, Taf7, Tfcp2l1,
Txnip, Hnf1a, Bin1, Srebf1, Flcn, Hesx1, Irf2bp1, Mageb4, Wdtc1, Ube2i, Zfp273, Klf11, Id2, Trim29, Esr1, Mier1, Gzf1, Tcf3, Ctbp1, Pou4f2, Nr4a2, Wwc1, Sp5, Thap1, Mkx,
Pla2g10, Foxs1, Irx1, Per3, Hmg20a, Tfap2a, Shox2, Ifi207, Trps1, Mageb2, Prrx1, Lcor, Fgf9, Foxp3, Mapk15, Zbtb7a, Zfp1005, Hnrnpa2b1, Mynn, Sik1, Rbbp4, Nfic, Nr2c2, Tcf4, Zfp202,
Bach2, Cnot1, Mnt, Hdac4, Thra, Raly, E2f1, Traf3ip1, Il33, Bhlhe41, Ehmt2, Ski, Dnajb5, Fam220a, Foxa1, Ift172, Irf8, Xpo1, Apbb2, 5730507C01Rik, Fnip1, Map3k10, Mier2, Myt1l, Sinhcaf,
Pou1f1, Tdg, Smarcc2, Taf3, Zbtb1, Nr2f1, Eomes, Supt4b, Shh, Magea5, Glrp1, Supt5, Nfatc4, Nr0b1, Ovol2, Sox6, Elk4, Skil, Zkscan3, Zfp386, Cebpg, Sfrp4, Aurkb, Rreb1, Dab2,
E2f8, Wfs1, Zbtb25, Zfp955a, Rsl1, Amotl2, Ccne1, Zbtb8a, Dnajc17, Ciita, Mta2, Mef2c, Zfp605, Gm6871, Eid2, Mepce, Ylpm1, Zfp148, Zbed6, Ikzf5, Magea10, Nop53, Scaf4, Satb1, Sdcbp,
Cbx8, Nr6a1, Yy1, Sox18, Acvr2b, Zfp568, Pitx2, Tcf7, Sox14, Parp9, Ncoa2, Cebpa, Sqstm1, Klf17, Ifng, Gsc, Hnf1b, Nkap, Msx1, Ptprc, Psmd10, Olig2, Atf3, Foxq1, Phf21a,
Dnajb1, Spi1, Mbd2, Klf16, Tle6, Hnrnpu, Sox30, Kank2, E2f6, Vax1, Egr1, Nr2f2, Dnmt3a, T, Nr1h3, Pcbp3, Prdm5, Aebp1, Ranbp2, Ctnnb1, Sall4, Cops2, Usp2, Batf3, Ripply1,
Zbtb4, Zbtb24, Bcorl1, Uri1, Nr1i2, Kat2a, Olig3, Id1, Pias1, Klf2, Dr1, Pcgf2, Foxo3, Sim2, Zbtb20, Zfp993, Trib1, Zc3h4, Zgpat, Atn1, Hdac1, Gm21411, Zfp366, Zbtb14, Nfe2l1,
Arid5a, Rbm10, Prdm13, Mzf1, Insm2, Stat1, Dnmt3b, Dusp22, Neurog3, Zfp692, Pou3f3, Nif3l1, Hes7, Zfp1006, Phf19, Zbtb6, Myb, Nanog, Nfatc1, Nkx2-5, Rb1, Zfp708, Cic, Mdm4, Patz1,
Arid1a, Zfp35, Zfp189, Smad4, Gatad2b, Glis2, Hmgb2, Zfp263, Larp7, Kat2b, Anxa4, Mef2a, E2f7, Tal1, Cbx7, Znhit1, Zeb2, Cela1, Atf4, Maged1, Fst, Zbtb18, Hsf4, Hoxa7, Zfp748,
Gata5, Cbx5, Tsc22d4, Zfp595, Sox2, Psen1, Gli3, En1, Cebpb, Rfc1, Ctnnd1, Phf14, Phf6, Ctcf, Vax2, Hjv, Myoz2, Hipk1, Tbx15, Fhl2, Hmga1, Dicer1, Ascl1, Ptch1, Foxa2,
Nfil3, Hoxd9, Zeb1, Bcl11a, Nfkbia, Tgif1, Casp1, Mafk, Zbtb49, Jund, Nr1d2, Hnrnpab, Zbtb46, Nacc2, Tsc22d3, B230307C23Rik, Plk1, Sorbs3, Six1, Phf12, Klf5, Fnip2, Tgfb1, Tle5, Trim37,
Pax5, Zbtb45, Mlip, Hes6, Notch4, Stat6, Samd7, Cdkn1c, Tcf23, N4bp2l2, Pawr, Hoxb8, Elane, Lyar, Mapk10, Ripply3, Notch1, Med1, Hand1, E4f1, App, Mta3, Zfp112, Dmrt1, Prdm2,
Sox1, Lefty1, Cdc73, Rarb, Akirin2, Sox4, Macroh2a1, Mageh1, Igf2, Ctnnbip1, Epc1, Hmgn2, Gadd45a, Coq7, Tbl1xr1, Ppara, Arid4a, Morc3, Magel2, Zbtb12, Lrrfip1, Crebbp, Mtdh, Ace2, Mxd4,
H1f3, Zbtb7b, Nfx1, Hbb-bh1, Cnbp, Gbp4, Ppard, Hdac2, Thrb, Lpin1, Epo, Ajuba, Sp2, Magea8, Trib3, Zfp512b, Srebf2, H1f4, Muc1, Mxd3, Wwc2, Trp63, Tbx3, Scgb1a1, Hmgb1,
Msx3, Magea4, Wwtr1, Med25, Sall2, Ahr, Nepn, Kmt5a, Esr2, Ighmbp2, Prmt5, Foxj1, Flywch1, Tcerg1, Ikzf1, Tfap2b, Khdrbs1, Tfap2c, Cbfb, Lmo1, Sp3, Tle1, Gata1, Cabin1, Zhx2,
Ezr, Calr, Mael, Bach1, Ptgs2os, Zfp469, Fezf2, Foxp1, Prmt6, Mier3, Ins2, Sfpq, Cux2, Mecp2, Ncor2, Creb1, Zfp558, Tcp10a, Jun, Uhrf1, Gfi1, Tmprss6, Zfp354c, Nkx3-2, Prdm14,
Rybp, Rxra, Foxo1, Arx, Skor1, Pcgf1, Hcfc1, Sox9, Cnot2, Ar, Drap1, Daxx, Nsd2, Mmp12, Mbd3, Irx6, Spop, Chd8, Hdac7, Tcf21, Tcp10c, Pkia, Sirt7, Sirt1, Tbx1,
Cpeb3, S100a1, Hif1a, Ezh1, Lmcd1, Kdm5c, Sall1, Elk3, Spdef, Fbln5, Klf4, Hba-x, Eno1, Zfp523, Rest, Nr1h5, Hexim1, Tbx18, Hmx1, Hm629797, Nupr2, Hoxc8, Fgfr2, Zfp746, Id3,
Smad5, Ccnd1, Ppid, Cdx4, Foxk2, Mageb16, Zfp13, Zbtb5, Asxl2, Ldb1, Msx2, Zfp978, Per1, Atf2, Prdm16, Lin37, Pax6, Pparg, Myc, Hcfc2, Nog, Tcfl5, Osr2, C1qbp, Kat14,
Nr4a3, Taf9b, Zfp738, Sin3b, Hoxd8, Zbtb21, Nr1d1, Tbx21, Zfp1007, Zfp652, Zfp382, Nedd4, Zfp239, Plk3, Msc, Traf6, Ahrr, Dnaja3, Dlx1, Chd4, Myocd, Peg3, Rif1, Notch2, Rarg,
Tenm2, Cited2, Ybx3, Rbl1, Nipbl, Jarid2, Rtf1, Cir1, Tcp10b, Tnfsf4, Kdm2a, Irx2, Zc3h8, Rnf2, Zfp932, Zfp3, Macroh2a2, Dact1, Zfp9, Zfp975, Mcph1, Hivep1, Smad3, Thap11, Hinfp,
Traf7, Zmynd8, Hes2, Eed, Zmym5, Alx1, Per2, Xbp1, Tnf, Il4, Trim28, Prdm12, Sox13, Trpv4, Irf2, Pou4f1, Nsmce3, Bmp2, Zbtb10, Rps14, Snai3, Hmbox1, Ascl3, Tagln3, Zfp800,
Zbtb16, Arid4b, Magea1, Ddit3, Tsg101, Zfp354a, Sin3a, Etv5, Mdm2, Esrra, Hamp, Pcna, Rfx5, Samd11, Nr3c1, Cbx4, Ezh2, Hes3, Sox3, Zbtb2, Atxn1, Klf8, Etv6, Commd1, Wwp2,
Ogt, Tbl1x, Ddx20, Vegfa, Dnajb4, Ddx5, Cbx2, Pax2, Rbpj, Hipk3, Ybx1, Pcgf6, Ednrb, Prkn, Sgf29, Ep300, Foxm1, Hdac9, Met, Mlxipl, Sox10, Pias4, Csprs, Pura, Nr2e3,
Zfp128, Zfpm1, Foxk1, Btg2, Prox1, Supt4a, Wt1, Rpl10, Cxxc5, Nodal, Scrt1, Pdx1, St18, Bcl6b, Zfp174, Hmga2, Src, Sumo1, Max, Fgfr1, Mxi1, Hspa1a, Nfe2l3, Gata6, Edn1,
Epas1, Zbtb32, Sox21, Isx, Sap130, Hes5, Pou3f1, Tada3, Ferd3l, Irf2bp2, Smo, Nr2e1, Zfp608, H1f5, Zfp90, Nck1, Insm1, Hey1, Sox11, Zfp329, Prnp, Ankrd1, Sox8, Kcnip3, Strap,
Hhex, Nkx3-1, Hdac3, Trp53, Cux1, Suv39h1, Cggbp1, Dmap1, Deaf1, Nkx6-1, Glis3, Mageb18, Brms1l, Foxd3, Myoz1, Gstp1, Lep, Mageb5b, Hdac10, Bmp6, Rela, Uxt, Bend3, Cul3, Glis1,
Trim27, Hic1, Fzd6, Zfhx3, Fbp1, Med13, Esx1, Scaf8, Eng, Zfp281, Cdk6, Helt, Hif1an, Ovol1, Nfatc3, Foxf1, Foxh1, Isl1, Thap7, Mitf, Cc2d1a, Hoxb3, Pax3, Hoxb13, Gabpa,
Klf3, Tfdp1, Tmbim6, H1f2, Zfpm2, Amot, Platr25, Brms1, Dmbx1, Sp100, Atf7ip, Cbx6, Rbm15, Klf12, Usp3, Pole3, Suds3, Zfp729a, Hcls1, Irx4, Zfp473, Snai2, Creb3l1, Foxl2, Mageb11,
Etv3, Nfkb1, Runx1, Impact, Sema4d, Zfp955b, Zfp750, Gatad2a, Foxp2, Smarca4, Sirt6, Nkx6-2, Chd5, Prop1, Myef2, Zfp217, Mad2l2, Irf2bpl, Rlim, Slfn1, Sarnp, Cdx2, Frk, Mbip, Nr1h4,
Cdkn2a, Rara, Hdac5, Cc2d1b, Loxl2, Tgif2, Gps2, Cbfa2t3, Rpl23, Sla2, Zfp92, Bmp4, Wnt10b, Sik2, Bcl6, Klf7, Twist2, Gtf2ird1, Smyd2, Foxr1, Scrt2, Ovol3, Hey2, Ascl4, Suz12,
Lef1, Tbx20, Pias3, Dach1, Otud7b, Prdm6, Gm15446, Heyl, Apbb1, Magea6, Tle4, Nr0b2, Otp, Foxc2, Ripply2, Foxg1, Eid1, Keap1, Foxc1, Commd6, Tcf7l2, Nelfe, Snw1, Runx3, Zglp1,
Yeats2, Sox15, Nkx2-1, Vsx2, Zc3h6, Dlg1, Il1b, Ankrd33, Dlx4, Gata3, Tfec, Ehmt1, Zfp536, Sox12, Ccnd3, Cav1, Skor2, Bhlhe40, Gm45837, Mbd3l1, Spen, Kdm1a, Fgfr3, Maz, Satb2,
Purb, Hexim2, Hopx, Zbtb42, Barx2, Zfp36, Maf, Txn1, Zfp219, Ascl5, Fezf1, Cbfa2t2, Vdr, Ctr9, Crebrf, Zfp668, Kat5, Vhl, Hbp1, Ing1, Zbtb34, Aebp2, Sirt2, Hes1, Nkx6-3,
Sry, Rorc, Wdr5, Crem, Pou6f1, Id4, Efna1, Pou5f1, Mbd1, Setdb1, Suv39h2, Nfib, Men1, Tet1, Ndn, Mdfi, Nr2f6, Jdp2, Nfix, Paf1, Cry1, Nsd1, Jazf1, Map2k5, Chd3,
Osr1, Nrarp, Cry2, Nr2c1, Rbbp7, Hipk2, Arid5b, Npas1, Apbb3, Sap30, Phb1, Mlx, Sdr16c5, Ankrd2, Mir7-1, Atf7, Mospd1, Gm4924, Tnfsf11, Hsf1, Dab2ip, Zfp57, Strn3, Samd1, Dusp15,
Foxp4, Dcaf1, Snai1, Zfp688, Bptf, Yap1, Zfp451, Ets2, Gata4, Hoxb4, Nr1i3, Dnmt1, Zfp653, Bmi1, Tpr, Nfatc2, Noc2l, Irx3, Gli2, Sap30l, Kdm2b, Lmo4, Gata2, Ldb2, Tnfrsf4,
Notch3, Tbx2, Ncor1, Mypop, Mnx1, Ifi27, Zhx1, Psen2, Tbx22, Ywhaz, Ppp1r13l, Zfp683, Dkk1, Pkig, Trpv1, Dll4, Timeless, Nck2, Smad7, Drd3, Gm17655, Zbtb33, Twist1, Nr1h2, Hbb-y,
Mxd1, Parp1, Ppp1r15a, Rhox5, Mta1, Dusp26, Dlx2, Hoxa2, Zfp131, Bcor, Cd36
